Gene list: 500 genes up-regulated by SARS-CoV-2 in human Calu3 cells at 24h from GSE148729 totalRNA
Species: Homo sapiens
Database: Enrichr library COVID-19 Related Gene Sets 2021
Study: GSE148729
Set type: gene sets from coronavirus studies: infection signatures, host interactors and screen hits
Resource: https://maayanlab.cloud/covid19/

Genes (495):
IL6, ERAP1, GTPBP1, RGPD5, TNFRSF10A, CXCL2, LIF, ZNF697, JUND, RBCK1, HSPB8, APOL3, ADM, CSRNP1, IKZF3, SLC25A28, NUAK2, ST3GAL2, FZD4, MTRNR2L8, SEMA3A, B2M, BAZ2B, C1R, ADRB2,
KCNN1, TRIM5, TXNIP, RASGRP3, IRF9, CCL20, C1S, COL16A1, ZNF274, AP5Z1, PARP9, SLC12A7, TLR3, IL1A, TMEM229B, IFI30, CXXC4, IL4I1, CYP1A1, ITGAM, DUSP1, CD83, IRAK2, PLCH1, GLCCI1,
ZBP1, IFNB1, SYDE1, PARP14, GBP4, NUB1, HLA-E, CHSY3, IER2, TNFSF15, XRN1, KMT2C, OAS2, IRF7, RASGEF1B, PLXNA2, ARID4B, EGR1, CD40, ZFP36L2, DAB2IP, WFDC5, IDO1, ANGPT2, UBA7,
CH25H, HERPUD1, MX1, SYNE1, TNFAIP2, CPXM1, BTN3A3, ISG20, CPEB2, SLC71A1, DCP1A, MX2, NPTX1, OVOL1, ARC, INHBA, CIITA, PCLO, ADAR, TDRD7, TAPBP, JAK2, IGF2, GDF15, KLF6,
NT5C3A, FA2H, IFI16, CYLD, NMI, IFI44, APOL6, FRS2, LRP2, IFNL2, DICER1, PHACTR4, IFIH1, CCL5, MAFF, TRIM69, SEMA3D, NEURL3, CCR1, DNAH17, CXCL3, PDGFRL, ZCCHC2, UBD, TRIM38,
OPHN1, CD74, SAMD9, EPHA4, TULP2, PARP12, ARRDC3, ZNF503, RTP4, LAP3, CELSR3, MB21D2, HLA-B, KLF4, ZNF620, ZBTB21, LAMP3, CD55, IL15, ISG15, IFIT5, CX3CL1, RNF213, OASL, C3,
PIK3R3, NKX3-1, BRD2, F2RL1, ZBED5, CFB, C4A, RNF19B, GBP5, BLTP3A, CD274, CCNL1, HDAC9, FUT4, BTN3A2, SP100, G0S2, SACK1A, RANBP3L, GCA, HELZ2, LGALS9, ARAP2, PRKD2, IGFBP4,
BIRC3, SP110, EGR2, SAMD9L, ABL2, DDX60L, IFI6, ACTN2, PARP10, MOV10, CTSS, EPC1, AREG, ZC3HAV1, TNFSF10, BAHCC1, ZBTB20, CHAC1, CFAP54, SOCS1, ZNF385C, PIK3AP1, MAFA, RND1, TIPARP,
CITED2, CFLAR, EHD4, CPEB4, CSAG3, MTRNR2L6, TRIM31, MYD88, IFT56, HSH2D, DHX58, C4B, MXD1, CREB5, SLC15A3, NCOA7, ZNF627, RNF149, CD68, NFKBIE, OTUD1, USP18, PATL1, OAS1, DDIT3,
NR3C1, LRRN3, RCAN1, NOCT, BBC3, STAT2, CEBPB, SPRY2, MMD2, FOSB, KCNV1, NLRC5, C2, HLA-DPA1, GADD45B, IFNL1, PSMB8, GMPR, TRIM26, UBE2L6, SNPH, IFITM2, FNDC3A, HLA-A, IFIT1,
MAP3K8, HIP1R, SNAI1, TET2, BACH2, BATF2, GIMAP2, CYP2J2, GCH1, DTX3L, TNFRSF10B, STC2, DUSP5, FOXO1, ARL14, CSF3, TAPBPL, ZNFX1, KYNU, TNF, TRAF1, SRPK2, JUN, ACKR4, TRPC4,
PSMB9, SIAE, PLEKHA4, TMEM62, ZNF462, PTGS2, IFNA7, NFKBIA, IFITM3, PELI1, PNPT1, DNAJB4, NAPA, IL10RA, ZEB2, LPA, SHROOM2, IFITM1, SERPINB9, SP140L, OPTN, NEDD9, ZC3H12A, PRR15, TYMP,
SECTM1, FAP, PLK3, PODXL, CNP, BTN2A2, UNC93B1, HLA-DRB3, BTN3A1, GCNT4, LIFR, TRIM22, MOB3C, GSDMB, LY6E, SEC16B, HLA-C, SPAG9, IL7R, CASP1, KSR1, DUSP16, NCALD, MTRNR2L1, ICAM1,
TRANK1, AMBRA1, BST2, PATL2, RUFY4, HSCB, N4BP1, IFIT3, NOD1, CEACAM1, PLA2G4C, XAF1, LGMN, ZNF354B, ETS2, KIAA0040, IFI35, GRB10, NFE2L3, DAPP1, TLDC2, EXT1, SOCS3, AFAP1, ZFP36,
DDX60, HLA-F, MYCBP2, IFNL3, TRAFD1, ZC3H12C, TNFRSF9, CMTR1, ARHGEF38, PML, IER5, EIF3CL, TAP1, PPM1K, HES4, PNRC1, IL32, NFKB2, TTC9B, SNIP1, HLA-DMB, RELB, HLA-DOB, SLFN5, AVPI1,
SYNPO, ZNF200, PLAUR, KDM6A, PDGFA, ITPKC, SIPA1L2, COL11A2, RPS6KC1, PPP4R4, REL, APOL1, PSME2, IFIT2, STX19, MED12L, TNFRSF1B, BLZF1, TRIM14, RSRC2, IFI27, NFKBIZ, CXCL8, DUSP8, IL12A,
CHD2, SLC16A9, CXCL10, ATF3, CMPK2, CPEB3, LMO2, SCN3A, KDM6B, GPX3, TNFAIP3, RIGI, ANKRD30BL, ETV3, ACHE, STUM, HRH1, HLA-DRA, DUSP10, PER1, SLC1A3, APOL2, HLA-DRB1, IFI44L, TRIM21,
MT2A, HERC5, B4GALT5, HBEGF, RAB24, CSF1, STAT1, TRIM56, PTX3, ANKRD33B, TNFSF13B, PMAIP1, SAMHD1, NAV2, CFH, HDX, EPSTI1, PTGER4, RIPK2, FOS, FSCN1, GPCPD1, OGFR, FOSL1, PPP1R15A,
RSAD2, TEP1, ANGPTL4, TMEM140, MDGA1, STK10, ETV7, ENDOD1, OAS3, RYR2, APOBEC3G, IL15RA, TTC28, NR4A1, RAET1L, MLKL, BMP2, PDZD2, ZNF704, DUOX1, HERC6, SAT1, CXCL11, SAA2, SMURF1,
IRF1, ERAP2, JAKMIP3, GBP3, HIVEP2, SEMA7A, TAP2, NEDD1, UBN2, GBP1, CXCL9, WIF1, TSC22D2, THEMIS2, SERPINB2, FAS, FST, CFAP57, ASNS, PSMB10
